P5.ppal nucleus
Caenorhabditis elegans, WormBase anatomy annotations

nucleus of pedigree P5.ppal

Identifier: WBbt:0002506
Parent terms: is a nucleus; is a Nucleus; part of vulval cell; part of vulC

Genes expressed here (1):
- nhr-57 (Nuclear hormone receptor family member nhr-57): WBPaper00056812
